XIAP
Homo sapiens, Enrichr library BioPlex 2017

Set type: proteins that physically interact with the named protein or belong to its complex
Resource: http://bioplex.hms.harvard.edu/

Genes (14):
BIRC7, DIABLO, DCAF12, CLEC11A, PRDX3, BIRC2, ADAMTS4, PHB2, ACTMAP, GMCL1, LRRN2, CASP3, BIRC8, KLHL2
